Transcription factor: ZBTB38 (zinc finger and BTB domain containing 38)
Species: Homo sapiens
Database: ChEA3, Enrichr query co-occurrence library
Content: the 300 genes that most often appear with the factor in gene lists submitted for enrichment analysis

Co-occurring genes (298):
NCOA3, BHLHE40, PXDN, DST, AHNAK, ARID5B, EGR1, SERPINB8, CTDSP2, KLF6, PIK3R1, POLR1G, PDPK1, NR3C1, TXNIP, CDK6, IL6ST, CRIM1, FNDC3B, JUN, MBNL1, AURKB, PRNP, DDR2, LPP,
CPEB4, TNS3, LRIG1, ETS1, TRAF3, THBS1, ZEB2, HOOK2, DPYSL2, SGK1, CHD9, HHAT, DDIT4, ATXN1, FOSL2, HIVEP2, NRIP1, CD44, NDRG1, UTRN, ZBTB20, MACF1, ZFP36L1, DUSP12, CDKN1A,
TCF7L2, VIM, RORA, ITM2C, DUSP6, NFAT5, TGFBR2, ATP2B4, FOS, HOOK1, SYNE1, SMIM29, DLEC1, PDE4D, ABLIM1, NFIB, DUSP5, PHLDA1, CHD6, ABCA1, ZFHX3, BBX, SPTBN1, HIPK2, FN1,
PTP4A3, SLC38A1, NAV2, NFIA, CCND1, RHOB, AKAP12, MBNL2, KLF9, LCOR, MAP1B, PLPPR3, NRP1, FBXO32, ARL4C, KLHL24, PMEPA1, EGFR, SLC38A2, FLNB, BTG2, FOXP1, TEAD1, PALLD, TRIO,
ANXA2, IRS2, MYOF, ANXA1, BMPR2, HIF1A, MEF2C, ALCAM, BCL6, PRKCSH, FOXO3, ATP1B1, FOXN3, PLK2, TNFAIP3, AKAP13, CAV1, SORL1, CELSR1, ERRFI1, NEDD9, LIFR, NIBAN1, EPAS1, CAPN2,
JMJD1C, CEMIP2, ATF3, TPM1, ENC1, CALD1, EEA1, ABHD2, SMAD3, ELL2, JUNB, ZMYND8, MLF2, ZFP36L2, TRPS1, EFNA2, ASAP1, MYH9, TBL1XR1, ITGB1, PRDM1, SYNE2, CCND2, ELK3, LRRFIP1,
WNK1, TNS1, DUSP4, RUNX1, IER3, LMO7, ARHGEF12, LMNA, LIMA1, PSD3, AFF4, SH3PXD2A, PIGU, PDE4DIP, JAK1, PKN1, SLC7A11, KLF4, YPEL2, ACTN1, PHLDB2, IQGAP1, MAN2A1, TGFBI, CREB3L2,
HEG1, CREBRF, MYC, KLF7, PHACTR2, SERPINE1, LAMC1, NUAK1, CDC42EP3, CLIC4, TACC1, NT5E, FRMD6, KLF10, LNPEP, ZEB1, RGS2, PRKCA, GNPDA1, ITGAV, ANKRD12, ERBIN, CCN2, TRIB1, LPAR1,
SKIL, PLPP3, LGALS3, GSN, NELL2, HIPK3, AHR, MTSS1, GDF15, LPIN1, AFF1, CITED2, ARRDC3, ZMIZ1, CELF2, NFKBIZ, ANK3, MYCBP2, AKT3, EPRS1, PDLIM5, ATP2B1, JAG1, ADAM9, STAT3,
NEDD4L, PCDHB16, MCL1, SMAD7, CFLAR, ITGA6, EMP1, IGF1R, ATRX, SLFN5, IRS1, RND3, CCN1, VEGFA, IGF2R, MALAT1, NOTCH2, LIMCH1, TIMP3, ST3GAL1, NCOR2, KMT2C, PRSS23, ARHGAP5, FEM1C,
PFKFB3, HECA, MTUS1, VCAN, MRTFA, VPS13C, SOX4, NR1D2, TSC22D1, NAV1, ANK1, LYST, EPS8, NEK7, TNRC6B, GADD45B, MICAL2, HOOK3, PITRM1, ST6GAL1, ANTXR2, NFIC, DAB2, TFRC, STAT1,
BAZ2B, MAST4, TRIM2, SPARC, MYLK, ZNF148, FHL2, PPFIBP1, AGO2, ID2, SMARCA2, ITPR1, NFKBIA, ARHGAP21, SDC4, KLF12, MKI67, SLC7A5, MARCKS, RTN4, MAP3K1, LTBP1, ZFP36
